ribonuclease MRP complex
Homo sapiens, Harmonizome dataset GO Cellular Component Annotations 2025

A ribonucleoprotein complex that contains an RNA molecule of the snoRNA family, and cleaves the rRNA precursor as part of rRNA transcript processing. It also has other roles: In S. cerevisiae it is involved in cell cycle-regulated degradation of daughter cell-specific mRNAs, while in mammalian cells it also enters the mitochondria and processes RNAs to create RNA primers for DNA replication. (Gene Ontology, GO_0000172)

Link: http://amigo.geneontology.org/amigo/term/GO:0000172
Set type: cellular component
Association: gene-cellular component associations from curated gene annotations
Measurement: association by literature curation

Genes (8):
NLRP2B POP5 POP7 PYDC1 RPP25 RPP25L RPP30 RPP40
